Organism: Caenorhabditis elegans
Source: Alliance of Genome Resources disease annotations
Evidence codes: IEA electronic annotation

Associated genes (3):
- aat-1 (Large neutral amino acids transporter small subunit 1): marker via orthology, IEA based on SLC7A5 (Hsa)
- aat-2 (Amino Acid Transporter): marker via orthology, IEA based on SLC7A5 (Hsa)
- aat-3 (Large neutral amino acids transporter small subunit 1): marker via orthology, IEA based on SLC7A5 (Hsa)

Further genes annotated to more specific terms (87):
set-16, Y46B2A.3, apr-1, hda-6, xpo-1, ugt-42, zmp-3, clec-86, cyc-2.2, ugt-37, K05B2.2, zmp-2, let-756, mes-2, K09A9.6, hsp-90, gsa-1, nhr-253, ctf-4, nhr-189, cpi-1, gst-1, K03B8.6, sma-4, rnt-1,
lrp-2, T22F3.12, gst-10, idh-2, mrp-2, ugt-61, F56A4.3, glp-1, ugt-40, mrp-7, ugt-62, F56A4.4, rac-2, lin-45, obr-1, mrp-1, F11E6.8, cpi-2, Y45G12C.3, ZK697.8, ugt-52, nex-2, nhr-159, idh-1, epg-9,
bec-1, let-526, cyn-7, zmp-5, B0205.4, sox-2, cnp-2, tax-6, gst-23, plr-1, mthf-1, agt-1, nhr-188, try-3, Y38H6C.8, R09H10.3, cyc-2.1, daf-4, mom-2, ugt-39, lin-12, let-60, cyn-2, cyn-1, pbrm-1,
gst-25, dct-15, F59F5.3, elt-1, K08B4.7, ncam-1, ugt-41, gst-41, abts-1, ifd-2, daf-18, cyn-3

Disease: bile duct adenocarcinoma
A bile duct carcinoma that derives from epithelial cells of glandular origin.
Identifier: DOID:4896
Parent terms: is a adenocarcinoma; is a bile duct carcinoma
Child terms with annotated genes: extrahepatic bile duct adenocarcinoma (5); cholangiocarcinoma (90)
